Organism: Homo sapiens
Source: ChEA3 tissue library, pancreas
Content: genes co-expressed with the factor in samples of this tissue

Co-expressed genes (300):
SORBS3, MTA1, SPATA20, ATF6B, NELFA, TSC22D4, SF3A2, CACNB3, BTBD2, MVB12A, RFNG, ADAM15, MED25, SCAMP4, SCRN2, SOX13, OTUD5, FRS3, LIMK1, ADAM8, EHMT2, ACSF2, CCDC120, SYMPK, ACBD4,
RARA, PCED1A, MAP2K7, TCEA2, WBP1, TRIP10, FKBP8, ACTMAP, PPDPF, ENTREP3, MED24, DMWD, POLM, ARHGDIA, ZNF444, PRR14, GTF2H4, PRKCSH, DTX2, PRR12, ERF, GIPC1, LZTS2, RFX1, FUZ,
PABPN1, ZNF579, HDAC7, AGER, MIER2, MARK4, UCKL1, CEP131, EML3, AP2A1, ATN1, CNOT3, TAF6, POLL, RP4-583P15.15, SIX5, CHMP1A, DCAF15, LY6E, KMT2B, BICRA, IER5L, ERBB2, PIGQ, NUP62,
SIGIRR, NPEPL1, CTDSP1, PFKL, SIRT6, NYNRIN, MAPK3, ZNF512B, SLC29A2, TAB1, AKT1, CLASRP, DDAH2, ZNF205, SLC75A1, SLC2A4RG, GRB7, TBC1D10B, INO80B, TEAD3, GRK2, CRTC2, LRRC45, PTOV1, HMG20B,
SHARPIN, CARM1, NECTIN2, RNF31, OGFR, PRKD2, ZNF768, FBXL12, MEN1, SPDEF, CCHCR1, MARK2, DDA1, USP21, PABPC1L, GTF2IRD1, ARHGAP39, SAMD10, INF2, FBXO46, SH3GL1, REXO1, TBC1D17, TRAF4, ZGPAT,
PACS2, GNB2, ARHGEF19, SLC25A1, ALDH16A1, SNRPA, CARD10, PBX2, MOV10, THBS3, LPCAT4, RARG, GDPD5, INPPL1, CCDC61, WASHC1, TRIOBP, MOGS, TMUB2, GRAMD1A, FZR1, HSF1, CRTC1, NAA80, CTB-50L17.10,
STK25, METRNL, GTPBP3, DENND6B, LRSAM1, PROSER3, DVL3, NAA60, PRKRIP1, TMEM143, MED16, ZDHHC8, BIK, INTS11, SHKBP1, INPP5E, CLK2, PIGZ, CORO1B, DENND4B, RGL2, RALY, MYO18A, STRN4, ARHGAP33,
PPP5C, XAB2, PCBP4, LRCH4, TRIP6, ZMIZ2, SSH3, RNPEPL1, PNKP, MMEL1, ARHGEF16, SAMD1, STAP2, PLD2, NAPRT, MXD3, GTPBP6, NRM, TMC6, TJAP1, MACROD1, CUEDC1, LRRC14, SCAF1, TUBG2,
AGAP3, PLEKHG5, NCKAP5L, MT-CO1, FAM3A, MVD, BOK, DGKQ, CHERP, ARAF, CSNK1G2, RNASET2, ISYNA1, PML, UNK, TSNARE1, KMT5C, SLC35H1, MYRF, GSDMD, RABL6, ZC3H3, ZNF865, XYLT2, FBRS,
FLYWCH1, QPCTL, CDK16, RBBP8NL, ZNF358, EVI5L, TCIRG1, IFT140, TAFAZZIN, RRAS, GGT7, PTMS, CC2D1A, TMEM94, RUSC1, MNT, PGAP3, RGS14, MED15, ARHGEF2, ZNF341, WDR24, C1orf159, ATXN2L, LGALS3BP,
CYTH2, GALE, OBSL1, WASH7P, ZNF837, FLOT2, ARFRP1, PLEKHH3, RHBDF2, NLGN2, RING1, ARHGAP27, TMUB1, SLC25A29, WIZ, GET4, DNPEP, RP11-274B21.4, IRF7, FAM193B, ARAP3, GPS1, TKFC, MT-ND4, MIIP,
MDFI, TEDC1, CHKB-CPT1B, PTPN23, UBALD1, LIME1, MLLT1, SMARCA4, TFE3, ABCD4, MAP3K11, FASTK, ZNF703, ANO8, FAM111A, TUT1, RASSF7, RAB43, LPAR2, FBXL19, POLRMT, TMEM198B, LMF2, RBCK1, TRAF7

Transcription factor: PCGF2 (polycomb group ring finger 2)
